# gliosarcoma

Organism: Mus musculus
Source: Rat Genome Database disease ontology annotations
Evidence codes: IMP mutant phenotype; ISO sequence orthology

A gliomablastoma that is characterized by a biphasic tissue pattern with alternating areas displaying glial and mesenchymal differentiation.

Genes annotated directly (8):
- Ccl2 (C-C motif chemokine ligand 2): severity, IMP PMID:7489565
- Cyp2b10 (cytochrome P450, family 2, subfamily b, polypeptide 10): ISO from CTD PMID:11389073
- Cyp2c52-ps (cytochrome P450, family 2, subfamily c, polypeptide 52, pseudogene): ISO from CTD PMID:9766669
- Plau (plasminogen activator, urokinase): severity, IMP PMID:20606645
- Por (cytochrome p450 oxidoreductase): ISO from CTD PMID:9766669
- Ptgs1 (prostaglandin-endoperoxide synthase 1): ISO PMID:10229132
- Ptgs2 (prostaglandin-endoperoxide synthase 2): ISO PMID:10229132
- Vegfa (vascular endothelial growth factor A): ISO from CTD PMID:16533777

Identifier: DOID:3071
Synonyms: glioblastoma with sarcomatous component; gliosarcomas; sarcomatous glioma; sarcomatous gliomas
Parent terms: is a glioblastoma
